# LexA – DNA Repair iModulon

Organism: Bacillus subtilis 168
Source: iModulonDB, dataset nicolas
Method: independent component analysis of an RNA expression compendium
Expression variance explained: 0.18%

Member genes:
- bstG (BSU_05630): bacillithiol S-transferase, nuclease inhibitor [Function unknown]
- yhaZ (BSU_09810): unknown [Replication, recombination and repair]
- yhaO (BSU_09910): unknown [Replication, recombination and repair]
- sbcE (BSU_09920): SMC-like protein [Replication, recombination and repair]
- yhjD (BSU_10470): unknown [Function unknown]
- S454 (new_1319640_1320569_c): 3'UTR of xkdA
- xkdA (BSU_12500): unknown [Amino acid transport and metabolism]
- S498 (new_1446289_1447115_c): independent transcript
- ymzE/2 (BSU_17267): unknown
- S619 (new_1863194_1863382): intergenic region
- lexA (BSU_17850): transcriptional repressor of the SOS regulon [Transcription]
- yneA (BSU_17860): checkpoint enforcement protein [Cell cycle control and cell division]
- yneB (BSU_17870): unknown [Replication, recombination and repair]
- ynzC (BSU_17880): unknown [Function unknown]
- yobU (BSU_19090): unknown [Transcription]
- yorC (BSU_20430): unknown
- yorB (BSU_20440): unknown
- uvrX (BSU_21500): UV-damage repair protein
- S898 (new_2464120_2464226_c): intergenic region
- yqjX (BSU_23700): unknown
- polY2 (BSU_23710): translesion synthesis (TLS-) DNA polymerase Y2
- mrgA (BSU_32990): mini-ferritin, DNA-binding stress protein [Inorganic ion transport and metabolism]
- yvzB (BSU_35150): unknown [Cell motility]
- S1341 (new_3609903_3610036_c): intergenic region
- uvrA (BSU_35160): excinuclease ABC (subunit A) [Replication, recombination and repair]
- uvrB (BSU_35170): excinuclease ABC (subunit B) [Replication, recombination and repair]
- tagC (BSU_35770): unknown [Function unknown]

Regulator: LexA
Function: SOS response for DNA protection and repair
Category: Stress
Overlap with the known regulon: precision 78%, recall 27%
